Organism: Canis lupus familiaris
Source: Gene Ontology annotations
Aspect: biological process
Evidence codes: IEA electronic annotation

Genes annotated directly (2):
- SH3GL1 (SH3 domain containing GRB2 like 1, endophilin A2): involved in, IEA
- VPS4A (vacuolar protein sorting 4 homolog A): involved in, IEA

Further genes annotated to more specific terms (5):
- A0A8I3PNP8
- DNAJC6 (DnaJ heat shock protein family (Hsp40) member C6)
- GAK (cyclin G associated kinase)
- LOC119873859 (heat shock cognate 71 kDa protein-like)
- SH3GL2 (SH3 domain containing GRB2 like 2, endophilin A1)

GO term: vesicle uncoating
The disaggregation of a vesicle coat into its constituent components, resulting in removal of the protein coat from a transport vesicle. Uncoating occurs after vesicle budding and can be coupled to vesicle docking and fusion with the target membrane.
Identifier: GO:0072319
Synonyms: vesicle coat disassembly
Parent terms: is a protein-containing complex disassembly; part of vesicle-mediated transport
Child terms with annotated genes: clathrin coat disassembly (6)
